# hsa-miR-3185

Organism: Homo sapiens
Source: Harmonizome dataset TargetScan Predicted Conserved microRNA Targets
Set type: microRNA
Association: target gene-microRNA associations predicted using conserved miRNA seed sequences
Measurement: association by computational motif search

Genes (318):
CA3, COL19A1, RP1, POLB, IRF2BPL, EIF2AK3, KHDRBS2, PFDN4, UEVLD, RSBN1, POU2F3, EBF3, GPR135, SMIM21, GDF11, STK24, CPD, HPX, EFHD2, BEND6, PDE1C, AAK1, SH3D19, DCLK3, HNF4G,
CELF6, MED12L, CSMD3, SRP72, SENP1, PAN2, PWWP3B, NBEA, IGSF21, HNRNPA2B1, CNOT6L, NEXN, ITGA10, PEX10, ALG2, EPS15, CCDC92, MCCC2, CDK14, TRIOBP, FXR1, MEIS2, MTPN, MRPS25, PDE1A,
H3-3A, AKT2, PLPP5, RUFY2, KMT2D, KCTD11, STEEP1, CST9, DSCAML1, CNOT2, NUBPL, PRKAG3, TRDMT1, AHCYL1, COQ9, DNAJC18, NOS1, CHFR, TIMP3, KANSL1, PCMT1, LPAR5, TMEM121, PRRX1, RIC8B,
EMP1, MAPK10, DNMT1, NEDD4, PAX7, MEF2A, ADGRB1, SEMA3A, TNK2, GRB2, SASH1, IP6K3, SLC2A1, ARF4, SLC5A3, JMY, RAB11FIP5, UNK, RBFOX3, DGLUCY, NRIP1, XK, ACOT13, EXOC8, CELSR2,
E2F3, PLXNA1, ZBTB44, INTS6, ARIH2, PELI2, MCFD2, FLVCR1, SLAIN2, ZNF24, OTULINL, YAF2, LNPK, NUAK1, UBAP1, RER1, RAB5C, AMOTL1, TERF2, CCNT2, DTNA, CIT, SCD5, TPR, LHFPL5,
FGB, ADGRB3, EIF2S1, CNNM1, FGF2, FST, LAMTOR3, MR1, SSPN, MACF1, IKZF1, PRR9, NEGR1, NFAT5, GPR88, RAI14, SRGAP1, SORCS1, DCUN1D3, RNF169, USP15, NKG7, DZIP1, GLS, LPP,
SLC30A7, CCND2, RBBP4, UTP14C, ARHGAP21, RIMS3, NRIP3, TMEM170B, CDS2, ARHGEF17, SERBP1, DDX21, KCNMB2, KCNQ5, UBE2D3, PHACTR2, FCRL1, KCTD21, SESTD1, EGR3, RPRD1A, MTA2, ZNF395, ANKRD12, CELF3,
CIPC, SYNCRIP, PGK1, RAB5B, SERP1, CBX1, MARCHF1, SDHC, ITPRIP, WDR33, PHOX2B, CTDNEP1, SPPL3, MEGF11, GPBP1, TEAD1, TBC1D15, TP53I11, TAL1, ARHGEF2, MRM2, CPEB3, RAPGEF2, LRRTM3, ALDH1A2,
KIRREL1, CFAP44, FBXO21, GFM1, EIF5, MUC4, RFFL, SORT1, NCOA1, ATG7, MYO16, MTR, NR1D2, MLXIP, TRIM56, CDC27, KCNQ3, SP3, SHPRH, TBX5, CDC42EP3, ZKSCAN8, ZEB2, ATP6V1C2, KPNA6,
ANK3, ARL4C, ELMO1, SOX11, HHLA2, MAT1A, SORD, MAF, ZIC1, PAPPA, MAP2K4, PITPNA, BSDC1, SRSF1, JARID2, ARPC5, TFAP2B, ZNF697, SKI, CLTC, CRY2, TLK2, TK1, SLC4A8, PDE10A,
KPNA1, CPEB2, IGF1R, G6PC2, APC, CTBP2, AHR, TSPAN2, GGACT, HPCAL4, CALN1, LRATD2, ZNRF1, ATXN7L1, SYPL2, GRM5, ARID2, COMMD2, WWC2, CDK6, SHB, FECH, FOXO4, TFRC, SSX2IP,
STRBP, HES5, BCLAF1, EPB41L1, LCOR, CANX, CBFA2T2, PAPOLG, TM9SF3, PRKAA2, ZFP14, MTDH, SC5D, RBSN, AFG2A, MCTP2, SHANK2, DLGAP2, PTGR3, CREBRF, PRTG, UBXN7, KDM7A, RORA, TOR1AIP2,
GFRA1, SBNO1, STARD13, EXTL3, BCAT1, A1CF, SGCD, HS6ST3, FGD4, ZC3H12B, ONECUT2, SPN, GPAM, CBL, CHST11, GAB3, KIAA1671, FOXN3

Link: http://www.targetscan.org/cgi-bin/targetscan/vert_70/targetscan.cgi?mirg=hsa-miR-3185
